IQGAP2 (Homo sapiens): relations recorded in MSigDB transcription factor motif sets

IQGAP2 has its expression controlled by FOXA1; FOXI1; MAX; MYC; MYCN; PAX4; TCF3; ZEB1.